Organism: Mus musculus
Source: Gene Ontology annotations
Aspect: biological process
Evidence codes: IEA electronic annotation; IMP mutant phenotype; ISO sequence orthology

Genes annotated directly (5):
- Commd1 (COMM domain containing 1): acts upstream of or within, IMP PMID:26965651
- Lrp1 (low density lipoprotein receptor-related protein 1): involved in, ISO
- Mpo (myeloperoxidase): involved in, IEA; ISO
- Scp2 (sterol carrier protein 2, liver): involved in, ISO
- Washc1 (WASH complex subunit 1): acts upstream of or within, IMP PMID:26965651

GO term: positive regulation of cholesterol import
Any process that activates or increases the frequency, rate or extent of cholesterol import.
Identifier: GO:1904109
Synonyms: positive regulation of cholesterol uptake; up regulation of cholesterol import; up regulation of cholesterol uptake; up-regulation of cholesterol import; up-regulation of cholesterol uptake; upregulation of cholesterol import
Parent terms: is a positive regulation of cholesterol transport; is a regulation of cholesterol import
Regulates: positively regulates cholesterol import
